Organism: Escherichia coli K-12
Source: Gene Ontology annotations
Aspect: molecular function
Evidence codes: IBA biological aspect of ancestor; IEA electronic annotation; IMP mutant phenotype

Genes annotated directly (3):
- bcsA (cellulose synthase catalytic subunit): enables, IBA
- opgH (osmoregulated periplasmic glucans biosynthesis protein H): enables, IEA; IBA
- rffM (UDP-N-acetyl-D-mannosaminuronic acid transferase): enables, IMP PMID:3275612; IEA; IBA

Genes annotated directly: enables, IEA (6):
waaH murG wcaA otsA wecF wcaE

Further genes annotated to more specific terms (25):
- arnT (lipid IVA 4-amino-4-deoxy-L-arabinosyltransferase)
- deoA (thymidine phosphorylase)
- ftsI (peptidoglycan DD-transpeptidase FtsI)
- ftsW (peptidoglycan glycosyltransferase FtsW)
- glgA (glycogen synthase)
- glgB (1,4-alpha-glucan branching enzyme)
- glgP (glycogen phosphorylase)
- lpxB (lipid A disaccharide synthase)
- malP (maltodextrin phosphorylase)
- malQ (4-alpha-glucanotransferase)
- mrcA (peptidoglycan glycosyltransferase/peptidoglycan DD-transpeptidase MrcA)
- mrdB (peptidoglycan glycosyltransferase MrdB)
- mtgA (peptidoglycan glycosyltransferase MtgA)
- PBP1Balpha
- pbpC (peptidoglycan glycosyltransferase PbpC)
- pgaC (poly-N-acetyl-D-glucosamine synthase subunit PgaC)
- waaB (UDP-D-galactose:(glucosyl)lipopolysaccharide-1,6-D-galactosyltransferase)
- waaG (lipopolysaccharide glucosyltransferase I)
- waaJ (UDP-glucose:(glucosyl)LPS alpha-1,2-glucosyltransferase)
- waaO (UDP-D-glucose:(glucosyl)LPS alpha-1,3-glucosyltransferase)
- wbbI (beta-1,6-galactofuranosyltransferase WbbI)
- wcaC (colanic acid biosynthesis galactosyltransferase WcaC)
- wcaI (colanic acid biosynthesis fucosyltransferase WcaI)
- ycjM (glucosylglycerate phosphorylase)
- ycjT (kojibiose phosphorylase)

GO term: hexosyltransferase activity
Catalysis of the transfer of a hexosyl group from one compound (donor) to another (acceptor).
Identifier: GO:0016758
Synonyms: transferase activity, transferring hexosyl groups
Parent terms: is a glycosyltransferase activity
Child terms with annotated genes: mannosyltransferase activity (2); 1,4-alpha-glucan branching enzyme activity (1); 4-alpha-glucanotransferase activity (1); 1,4-alpha-oligoglucan phosphorylase activity (4); acetylglucosaminyltransferase activity (2); galactosyltransferase activity (5); fucosyltransferase activity (3); lipid-A-disaccharide synthase activity (1); peptidoglycan glycosyltransferase activity (7); glucuronosyltransferase activity (2); glucosyltransferase activity (7); 4-acetamido-4,6-dideoxy-D-galactose transferase activity (1)
